GO term: CDP-diacylglycerol-serine O-phosphatidyltransferase activity
Species: Dictyostelium discoideum
Database: Gene Ontology annotations
Description: Catalysis of the reaction: CDP-diacylglycerol + L-serine = CMP + O-sn-phosphatidyl-L-serine.
Identifier: GO:0003882
Parent terms: is a CDP-alcohol phosphatidyltransferase activity
Aspect: molecular function
Evidence codes: ISS sequence or structural similarity

Genes annotated directly (1):
- pssA (phosphatidylserine synthase): enables, ISS
